positive regulation of growth of unicellular organism as a thread of attached cells (GO:0070786)
Saccharomyces cerevisiae, YeastEnrichr library GO Biological Process 2018

Set type: genes annotated to a Gene Ontology biological process

Genes (15):
CDC42, GAL11, GAL83, PHD1, PHO23, RAS2, RXT2, SAP30, SIP1, SIP2, SNF1, SNF2, SNF5, TEC1, YTA7
